Organism: Mus musculus
Source: MSigDB 2026.2.Mm, Mammalian Phenotype Ontology

Members (10):
Bmp5, Ddx10, Duox2, Esr1, Ghr, Lrp5, Ppib, Thra, Zbtb40, Zfp467

Gene set: MP_DECREASED_AREAL_BONE_MINERAL_DENSITY
reduction of the mineral mass per unit area of bone, the hard, rigid form of connective tissue constituting most of the skeleton of vertebrates and composed chiefly of calcium salts; expressed as the amount of mineral per area cm^2 of bone (usually in g/cm^2), with results generated from Dual-energy X-ray absorptiometry (DXA or DEXA) tests
Exact source: MP:0013618
